Organism: Homo sapiens
Source: Harmonizome dataset HMDB Metabolites of Enzymes
Set type: metabolite
Association: protein-metabolite associations by manual literature curation
Measurement: association by literature curation

Genes (34):
MGLL MOGAT2 P4HB MOGAT3 PNPLA4 APOA1 PNPLA3 CEL LIPA APOC3 APOA4 APOA5 DGAT1 APOB CPT1A CPT2 LIPF LPL DGAT2 LIPE MOGAT1 PLB1 CES1 PNLIP APOE
LIPC MTTP PNLIPRP2 CPT1B PNLIPRP1 CETP CD36 LIPG SLC27A1

Gene set: TG(20:3(5Z,8Z,11Z)/20:3(5Z,8Z,11Z)/22:2(13Z,16Z))
Link: http://www.hmdb.ca/metabolites/HMDB51093
